microRNA set: CERF complex (GO:0090537)
Species: Mus musculus
Database: miEAA, GO Annotations indirect mature

microRNAs (7):
mmu-miR-669f-3p, mmu-miR-338-5p, mmu-miR-9-5p, mmu-miR-539-3p, mmu-miR-758-3p, mmu-miR-381-3p, mmu-miR-466l-3p
